# HSFX1 (heat shock transcription factor family, X-linked 1)

Organism: Homo sapiens
Source: ChEA3 tissue library, ovary
Content: genes co-expressed with the factor in samples of this tissue

Co-expressed genes (300):
BCKDHA, VN2R17P, FAM120A2P, CD164L2, RP11-103C3.2, RP1-196A12.1, RP4-659I19.1, RP11-96J19.4, CTB-10G5.1, CNN2P4, FAM8A4P, GID4, WBP2NL, RP11-511I11.1, RP11-452G18.1, OR7E100P, WWP2, CCNJ, TIMELESS, SDCBP2P1, GPR18, MYOM3, FREY1, LRRC18, AC136352.3,
ABCG1, COX8C, NUTM2F, GRPEL2P2, GLT8D2, RP6-191P20.3, CPXM2, CTA-313A17.2, CTU2, BCRP7, TSSK5P, RP11-114M1.3, EDNRA, ZNF621, TUBAP4, SH3D19, KRT18P23, AC090945.1, BRD9P2, OR8B5P, THSD1, MTCYBP21, MUC5AC, RP11-582E3.4, ODCP,
RP13-228J13.8, GZMB, CEP112, RP11-349G13.3, ISM1, ZNF761, CCDC106, AC092642.1, DOCK10, GPN2, RLIMP2, TGFB1I1, CTC-571O20.1, BASP1P1, ZNF384, MTND5P25, RP1-305B16.3, SMAD5, CCT6A, SIPA1L3, STAG3L1, HDAC1P1, KRT18P56, WNT4, OFCC1,
AC011530.4, DAP3P2, RP11-353N4.5, DRC4, CPSF4, PIGM, SPDYE14, RP11-15B24.3, TPI1P3, MYLKP1, ZBTB7A, PNCK, IL18BP, ANKRD39, METTL21AP1, C9orf72, ZBTB42, BNIP3P16, SMARCB1, RP11-613F7.1, KCTD13, TGIF2P1, DNM1P46, SANBR, RP11-701H24.9,
OR13K1P, POLR3E, OR51A10P, OLFML2A, RP11-640M9.4, TRABD2B, OR2R1P, RP11-384K6.6, OR4A12P, RP11-1006G14.3, TYW5, ADCY3, FAM177A1P1, PRKG2, RP11-72K17.1, SF3A3P1, CTC-459F4.7, ABCF3, TSPAN14, PFAS, PIGL, TRAV3, RP11-622A1.1, H2AZP1, HNRNPA1P72,
ZNF469, IGHD, RAD9B, FAM231D, RP11-434C1.4, ZNF592, DASS-23B5.1, RP11-345K9.3, GPR162, METTL22, RAMP2, CTD-3187F8.15, MECP2, RP11-386M24.5, HASPIN, SULT1A2, RPS6KC1, ANKRD11, COLEC12, RAB35, RP11-1267H10.3, TBCEL, OR9Q1, SACK1C, LRRC56,
RP11-231C18.3, DSCAM, RP11-87C12.2, AC002366.3, BEND2, KCTD7, RP11-548K23.11, URGCP, MX2, RP11-574K11.31, RPL12P1, VDAC1P7, RP11-471G13.5, HNRNPMP1, C10orf62, HIC1, RP1-99E18.2, CUTC, PMPCAP1, ATP23, RP11-420K14.9, RP4-631H13.5, DNM1P51, SLC25A39P1, RPL10P5,
BNIP3P7, RP4-775C13.1, CTC-756D1.1, SPATA2P1, MCM8, STPG3, AC003002.4, KIF6, MTCO3P45, NAV1, RBPMSLP, SNED1, ADAMTS12, ZC3H7B, NUAK1, ZNF767P, CLK2, UGT2A1, MTND2P8, IQSEC1, AC067940.1, APTX, POLR2A, ZNF589, FAM86GP,
SLC35C1, EEF1A1P9, ACCS, RP11-347H15.2, SCUBE2, RP11-767L7.1, BMP8A, CREB3L3, DRICH1, RPL12P44, RLIMP1, UBE4B, RP11-342M3.2, TRBV12-3, FAR2P3, LTBP2, SNX19P3, GCNT1P3, NUTM2B, RRP9, GPN3P1, SPIDR, RP11-478H16.1, COPRS, FHIP2B,
MRC1, OR5BH1P, KDM2A, MPP2, RP3-407E4.2, RP11-15E1.6, MTERF4, PPTC7, USP21, TSPAN9, KDM6B, MOB3C, BDP1, CTD-3116E22.6, NMRAL1, LRFN1, AEBP1, ACTG1P9, KIR2DL1, KRT74, EGLN1P1, KRT17P1, CT45A7, PRSS53, DCDC2B,
CTBP2P8, OR8B10P, TDRD10, RBM5, TRIOBP, USP42, AC068135.1, TTLL9, WAS, CCDC157, OR7E158P, SETD1A, ZNF890P, HYAL3, FAM76B, CD40, AC073610.5, RP4-728D4.3, GLRX, STX12, MEIS1, STK11, STAG3L2, FER1L5, NPAS3,
IFT43, TLK2, BX004987.1, TP53INP2, SNX18P14, ABCF1, RP11-291L22.9, SMIM29, LMNTD1, OR6C71P, SYS1-DBNDD2, RP11-302B13.5, CHRM4, KLHL8, LRP5L, RCBTB1, KRT8P40, RP11-183G22.1, DOCK6, RP11-196G11.1, HTRA3, AC208162.1, AC225828.1, AC254847.1, URAHP
